# GO0006536 glutamate metabolic process

Organism: Homo sapiens
Source: miEAA, miRWalk GO mature

microRNAs (23):
hsa-miR-1-3p, hsa-miR-103a-3p, hsa-miR-106b-5p, hsa-miR-1226-3p, hsa-miR-124-3p, hsa-miR-125a-5p, hsa-miR-155-5p, hsa-miR-15a-5p, hsa-miR-16-5p, hsa-miR-17-3p, hsa-miR-192-5p, hsa-miR-196a-5p, hsa-miR-20a-5p, hsa-miR-215-5p, hsa-miR-24-3p, hsa-miR-30c-5p, hsa-miR-342-3p, hsa-miR-484, hsa-miR-744-5p, hsa-miR-769-5p, hsa-miR-9-5p, hsa-miR-92a-3p, hsa-miR-93-3p
